GO term: transketolase or transaldolase activity
Species: Danio rerio
Database: Gene Ontology annotations
Description: Catalysis of the transfer of an aldehyde or ketonic group from one compound (donor) to another (acceptor).
Identifier: GO:0016744
Synonyms: transferase activity, transferring aldehyde or ketonic groups
Parent terms: is a transferase activity
Child terms with annotated genes: acetolactate synthase activity (1); transketolase activity (1)
Aspect: molecular function
Evidence codes: IEA electronic annotation

Genes annotated directly (1):
- tkta (transketolase a): enables, IEA

Further genes annotated to more specific terms (1):
- hacl2 (2-hydroxyacyl-CoA lyase 2)
